Disease: holoprosencephaly 12
Species: Xenopus tropicalis
Database: Alliance of Genome Resources disease annotations
Description: A holoprosencephaly that is characterized by abnormal separation of the embryonic forebrain resulting in dysmorphic facial features and often, but not always, impaired neurologic development and that has material basis in heterozygous mutation in the CNOT1 gene on chromosome 16q21.
Identifier: DOID:0081398
Synonyms: holoprosencephaly 12, with or without pancreatic agenesis; HPE12
Parent terms: is a autosomal dominant disease; is a holoprosencephaly
Evidence codes: IEA electronic annotation

Associated genes (1):
- cnot1 (CCR4-NOT transcription complex subunit 1): implicated via orthology, IEA based on CNOT1 (Hsa)
